Malignant desmoplastic melanoma
Homo sapiens, DisGeNET, all sources

UMLS: C0334439
Class: Neoplastic Process

Score below 0.1, mostly text-mined (7):
BRAF, RET, S100A1, S100B, PMEL, SOX10, TYR
